# normal termination of RNA polymerase III transcription

Organism: Schizosaccharomyces pombe
Source: PomBase single-locus phenotype annotations

A cellular process phenotype observed in the vegetative growth phase of the life cycle in which the termination of transcription by RNA polymerase III is normal (i.e. indistinguishable from wild type).

Genes whose perturbation gives this phenotype (1):
- rpc11 (DNA-directed RNA polymerase III core subunit Rpc11): rpc11-C102S (amino_acid_mutation, Not assayed or wild type, reporter gene assay) PMID:15632064

Identifier: FYPO:0007008
Synonyms: normal RNA polymerase III transcription termination; normal termination of RNA polymerase III transcription during vegetative growth
Parent terms: is a transcription phenotype during vegetative growth; is a normal metabolic process during vegetative growth; is a nucleic acid metabolism phenotype during vegetative growth
